Gene list: ARSD-AS1
Species: Homo sapiens
Database: Enrichr library lncHUB lncRNA Co-Expression
Set type: genes whose expression correlates most with the named gene across public RNA-seq samples
Resource: https://amp.pharm.mssm.edu/lnchub/

Genes (100):
- TGOLN2 (trans-golgi network protein 2)
- NT5DC1 (5'-nucleotidase domain containing 1)
- AFTPH (aftiphilin)
- ZNF33B (zinc finger protein 33B)
- BBOF1 (basal body orientation factor 1)
- TMBIM6 (transmembrane BAX inhibitor motif containing 6)
- RUNDC1 (RUN domain containing 1)
- LRBA (LPS responsive beige-like anchor protein)
- TXNDC11 (thioredoxin domain containing 11)
- THUMPD1 (THUMP domain 1 NAT10 acetyltransferase adaptor)
- PRRC1 (proline rich coiled-coil 1)
- ARSD (arylsulfatase D)
- TCEA3 (transcription elongation factor A3)
- SPG11 (SPG11 vesicle trafficking associated, spatacsin)
- ILDR1 (immunoglobulin like domain containing receptor 1)
- OCLN (occludin)
- MYO5C (myosin VC)
- SH3RF1 (SH3 domain containing ring finger 1)
- RBM47 (RNA binding motif protein 47)
- FAM120AOS (family with sequence similarity 120 member A opposite strand)
- PAFAH2 (platelet activating factor acetylhydrolase 2)
- CADPS2 (calcium dependent secretion activator 2)
- CCDC186 (coiled-coil domain containing 186)
- GOLPH3L (golgi phosphoprotein 3 like)
- OSBP (oxysterol binding protein)
- CDS1 (CDP-diacylglycerol synthase 1)
- TTC12 (tetratricopeptide repeat domain 12)
- RASEF (RAS and EF-hand domain containing)
- ARFIP1 (ARF interacting protein 1)
- ENPP5 (ectonucleotide pyrophosphatase/phosphodiesterase family member 5)
- NAALADL2 (N-acetylated alpha-linked acidic dipeptidase like 2)
- SLC30A5 (solute carrier family 30 member 5)
- GLB1 (galactosidase beta 1)
- DNAJC3 (DnaJ heat shock protein family (Hsp40) member C3)
- MARVELD2 (MARVEL domain containing 2)
- SUMF1 (sulfatase modifying factor 1)
- ELAPOR1 (endosome-lysosome associated apoptosis and autophagy regulator 1)
- PHKB (phosphorylase kinase regulatory subunit beta)
- MYO6 (myosin VI)
- FNBP1L (formin binding protein 1 like)
- ICA1 (islet cell autoantigen 1)
- TMCO4 (transmembrane and coiled-coil domains 4)
- OMA1 (OMA1 zinc metallopeptidase)
- WDR31 (WD repeat domain 31)
- CD46 (CD46 molecule)
- SLC35A3 (solute carrier family 35 member A3)
- C11orf52 (chromosome 11 open reading frame 52)
- TMC4 (transmembrane channel like 4)
- ARHGEF12 (Rho guanine nucleotide exchange factor 12)
- ZNF396 (zinc finger protein 396)
- C9orf152 (chromosome 9 open reading frame 152)
- FAAH2 (fatty acid amide hydrolase 2)
- ARHGEF38 (Rho guanine nucleotide exchange factor 38)
- SYNJ2BP (synaptojanin 2 binding protein)
- CTNNA1 (catenin alpha 1)
- FOXA1 (forkhead box A1)
- ERGIC1 (endoplasmic reticulum-golgi intermediate compartment 1)
- TM9SF2 (transmembrane 9 superfamily member 2)
- RSPH3 (radial spoke head 3)
- TMEM254 (transmembrane protein 254)
- SHROOM3 (shroom family member 3)
- PNPLA4 (patatin like domain 4, phospholipase and triacylglycerol lipase)
- C1orf210 (chromosome 1 open reading frame 210)
- PDXDC1 (pyridoxal dependent decarboxylase domain containing 1)
- CDH1 (cadherin 1)
- PLA2G12A (phospholipase A2 group XIIA)
- QNG1 (Q-nucleotide N-glycosylase 1)
- TM9SF1 (transmembrane 9 superfamily member 1)
- CISH (cytokine inducible SH2 containing protein)
- CLMN (calmin)
- TOM1L1 (target of myb1 like 1 membrane trafficking protein)
- DTWD2 (DTW motif tRNA-uridine aminocarboxypropyltransferase 2)
- HHAT (hedgehog acyltransferase)
- PEX7 (peroxisomal biogenesis factor 7)
- DCAF11 (DDB1 and CUL4 associated factor 11)
- RUSF1 (RUS family member 1)
- TMEM192 (transmembrane protein 192)
- SYAP1 (synapse associated protein 1)
- SUCLG2 (succinate-CoA ligase GDP-forming subunit beta)
- KIAA0319L (KIAA0319 like)
- RORC (RAR related orphan receptor C)
- SVIP (small VCP interacting protein)
- TCTA (T cell leukemia translocation altered)
- PTPN3 (protein tyrosine phosphatase non-receptor type 3)
- PRSS8 (serine protease 8)
- AR (androgen receptor)
- CCDC125 (coiled-coil domain containing 125)
- PCYOX1 (prenylcysteine oxidase 1)
- SMIM14 (small integral membrane protein 14)
- GALNT7 (polypeptide N-acetylgalactosaminyltransferase 7)
- PIGV (phosphatidylinositol glycan anchor biosynthesis class V)
- ZBTB42 (zinc finger and BTB domain containing 42)
- GOLGB1 (golgin B1)
- DNAJC16 (DnaJ heat shock protein family (Hsp40) member C16)
- GPRC5C (G protein-coupled receptor class C group 5 member C)
- COG7 (component of oligomeric golgi complex 7)
- PATJ (PATJ crumbs cell polarity complex component)
- C2orf15 (chromosome 2 open reading frame 15)
- TMEM59 (transmembrane protein 59)
- BSPRY (B-box and SPRY domain containing)
